# NDRG1

Organism: Homo sapiens
Source: miEAA, NPInter precursor

microRNAs (4):
- hsa-mir-206
- hsa-mir-29c
- hsa-mir-32
- hsa-mir-411
